response to other organism
Xenopus laevis, Gene Ontology annotations

Any process that results in a change in state or activity of a cell or an organism (in terms of movement, secretion, enzyme production, gene expression, etc.) as a result of a stimulus from another living organism.

Identifier: GO:0051707
Parent terms: is a response to external biotic stimulus; is a biological process involved in interspecies interaction between organisms
Child terms with annotated genes: response to protozoan (1); response to virus (32); response to bacterium (23); response to fungus (1); defense response to other organism (51)
Aspect: biological process
Evidence codes: IEA electronic annotation

Genes annotated directly: acts upstream of or within, IEA (7):
- bcl2l1.S (BCL2 like 1 S homeolog)
- ifit5.L (interferon induced protein with tetratricopeptide repeats 5 L homeolog)
- ikbke.L (inhibitor of nuclear factor kappa B kinase subunit epsilon L homeolog)
- ptx3.L (pentraxin 3 L homeolog)
- ptx3.S (pentraxin 3 S homeolog)
- tbk1.L (TANK binding kinase 1 L homeolog)
- XB989596.S (interferon induced protein with tetratricopeptide repeats 5 S homeolog)

Further genes annotated to more specific terms (80):
- acod1.L (aconitate decarboxylase 1 L homeolog)
- acod1lb.L (aconitate decarboxylase 1 like gene b L homeolog)
- batf.L (basic leucine zipper transcription factor, ATF-like L homeolog)
- bpi.4.L (bactericidal permeability increasing protein, gene 4 L homeolog)
- bpi.L (bactericidal permeability increasing protein (provisional) L homeolog)
- bpi5.L (bactericidal permeability increasing protein 5 L homeolog)
- c3.L (complement C3 L homeolog)
- colec11.L (collectin subfamily member 11 L homeolog)
- cybc1.L (cytochrome b-245 chaperone 1 L homeolog)
- dapk1.L (death associated protein kinase 1 L homeolog)
- dapk1.S (death associated protein kinase 1 S homeolog)
- dhx15.S (DEAH-box helicase 15 S homeolog)
- fcn1.L (ficolin 1 L homeolog)
- fcn1.S (ficolin 1 S homeolog)
- ifit1b.L (interferon induced protein with tetratricopeptide repeats 1B L homeolog)
- ifn3.S (type I intron-containing interferon 3 S homeolog)
- ifngr1.S (interferon gamma receptor 1 S homeolog)
- ifnl1.S (type III intron-containing interferon 1 S homeolog)
- ifnl2.L (type III intron-containing interferon 2 L homeolog)
- ifnl4.L (type III intron-containing interferon 4 L homeolog)
- ifnl5.L (type III intron-containing interferon 5 L homeolog)
- ifnl9.L (type III intron-containing interferon 9 L homeolog)
- irak1.S (interleukin 1 receptor associated kinase 1 S homeolog)
- irak4.L (interleukin 1 receptor associated kinase 4 L homeolog)
- jagn1.L (jagunal homolog 1 L homeolog)
- jak2.L (Janus kinase 2 (a protein tyrosine kinase) L homeolog)
- leap2.L (liver expressed antimicrobial peptide 2 L homeolog)
- leap2.S (liver expressed antimicrobial peptide 2 S homeolog)
- levi.L (levitide L homeolog)
- magainins.L (magainins L homeolog)
- mdk.L (midkine L homeolog)
- mdk.S (midkine S homeolog)
- MGC79670.L (MGC79670 protein L homeolog)
- mid1l2.L (E3 ubiquitin-protein ligase Midline-1-like L homeolog)
- nr4a1.L (nuclear receptor subfamily 4 group A member 1 L homeolog)
- otud5.L (OTU deubiquitinase 5 L homeolog)
- otud5.S (OTU deubiquitinase 5 S homeolog)
- pabpn1.L (poly(A) binding protein, nuclear 1 L homeolog)
- pabpn1.S (poly(A) binding protein, nuclear 1 S homeolog)
- pglyrp1.S (peptidoglycan recognition protein 1 S homeolog)
- pgq.L (preproprotein pGQ L homeolog)
- plaa.S (phospholipase A2-activating protein S homeolog)
- pld3.L (phospholipase D family member 3 L homeolog)
- ppp1r11.L (protein phosphatase 1 regulatory inhibitor subunit 11 L homeolog)
- ptn.L (pleiotrophin L homeolog)
- ptn.S (pleiotrophin S homeolog)
- pycard.L (PYD and CARD domain containing L homeolog)
- rab14.S (RAB14, member RAS oncogene family S homeolog)
- ripk2.L (receptor interacting serine/threonine kinase 2 L homeolog)
- ripk2.S (receptor interacting serine/threonine kinase 2 S homeolog)
- rsad2.L (radical S-adenosyl methionine domain containing 2 L homeolog)
- rsad2.S (radical S-adenosyl methionine domain containing 2 S homeolog)
- samhd1.L (SAM domain and HD domain 1 L homeolog)
- shpk.L (sedoheptulokinase L homeolog)
- shpk.S (sedoheptulokinase S homeolog)
- stat1.L (signal transducer and activator of transcription 1 L homeolog)
- stat1.S (signal transducer and activator of transcription 1 S homeolog)
- stat4.L (signal transducer and activator of transcription 4 L homeolog)
- tifa.S (TRAF-interacting protein with forkhead-associated domain S homeolog)
- tlr1.L (toll-like receptor 1 L homeolog)
- tlr2.S (toll like receptor 2 S homeolog)
- tlr3.L (toll like receptor 3 L homeolog)
- tlr6.L (toll like receptor 6 L homeolog)
- traf3.L (TNF receptor associated factor 3 L homeolog)
- traf3.S (TNF receptor associated factor 3 S homeolog)
- trim14.S (tripartite motif containing 14 S homeolog)
- trim21.L (tripartite motif containing 21 L homeolog)
- trim25.L (tripartite motif containing 25 L homeolog)
- trim25.S (tripartite motif containing 25 S homeolog)
- trim39l.2.S (tripartite motif containing 39 like gene 2 S homeolog)
- trim39l.L (tripartite motif containing 39 like gene 1 L homeolog)
- trim47.L (tripartite motif containing 47 L homeolog)
- trim65.L (tripartite motif containing 65 L homeolog)
- trim8.L (tripartite motif containing 8 L homeolog)
- trim8.S (tripartite motif containing 8 S homeolog)
- XB5729975.S (novel C3HC4 type (RING finger) and B-box zinc finger protein with SPRY domain S homeolog)
- XB5762393.S (provisional ortholog of tripartite motif containing 25 S homeolog)
- XB5765006.S (provisional ortholog of tripartite motif containing 25 S homeolog)
- XB5772270.L (provisional ortholog of tripartite motif containing 25 L homeolog)
- xt6l.L (XT-6 like precursor L homeolog)
